Organism: Homo sapiens
Source: Alliance of Genome Resources disease annotations
Evidence codes: IAGP association of genotype and phenotype

Associated genes (1):
- TUBB2A (tubulin beta 2A class IIa): implicated, IAGP

Disease: complex cortical dysplasia with other brain malformations 5
A complex cortical dysplasia with other brain malformations that has material basis in autosomal dominant inheritance of heterozygous mutation in the tubulin beta 2A class IIa (TUBB2A) gene on chromosome 6p25.
Identifier: DOID:0090135
Synonyms: CDCBM5
Parent terms: is a autosomal dominant disease; is a complex cortical dysplasia with other brain malformations
